positive regulation of translational termination (GO:0045905)
Mus musculus, miEAA, GO Annotations indirect mature

microRNAs (4):
mmu-miR-340-5p mmu-miR-369-3p mmu-miR-374b-5p mmu-miR-466l-3p
